# Athetosis

Organism: Homo sapiens
Source: Harmonizome dataset CTD Gene-Disease Associations
Set type: disease
Association: gene-disease associations by manual literature curation
Measurement: association by literature curation

Athetosis (from the Greek word for 'changeable' or 'unfixed') refers to an inability to sustain the muscles of the fingers, toes, tongue, or any other group of muscles in a fixed position. Instead, posture is interrupted by slow, purposeless involuntary movements. (Human Phenotype Ontology, HP_0002305)

Genes (10):
- PRL (prolactin)
- DRD2 (dopamine receptor D2)
- FOS (Fos proto-oncogene, AP-1 transcription factor subunit)
- BDNF (brain derived neurotrophic factor)
- SLC22A2 (solute carrier family 22 member 2)
- CYP2C9 (cytochrome P450 family 2 subfamily C member 9)
- EGR1 (early growth response 1)
- CAT (catalase)
- TH (tyrosine hydroxylase)
- CYP3A4 (cytochrome P450 family 3 subfamily A member 4)

Link: http://ctdbase.org/detail.go?type=disease&acc=MESH:D001264
